GTL1 (AT1G33240) (part 1 of 4)
Arabidopsis thaliana, AGRIS AtRegNet

DAP-seq targets, PMID 27203113 (8769):
AT1G54790, AT5G41960, AT4G14315, AT2G26390, AT5G53090, AT1G13550, AT3G42460, AT4G30170, AT2G22122, NAC036, AT4G17505, AT3G57200, U2.3, RING, LBD32, AT5G14720, AT4G12980, scpl25, HA8, AT5G48110, AT3G48440, FUT10, AT3G43120, ATPD, AT2G21187,
MYB6, SARK, AT4G17520, AT3G44093, AT2G04675, TLP6, AT5G21960, AT3G18180, BRI1, G-TMT, AT2G11740, ANT, AT2G24545, AT1G47625, bHLH093, AT1G62370, AT2G04460, AT1G32385, AT1G22750, SAG20, AT2G30850, AT1G17665, AT3G17380, NRPA1, AT4G06742,
SYP125, AT1G61650, ZFP4, NUDT7, RLP23, HT1, KCS6, CEV1, AT2G03510, AT1G25400, Iqd4, MUTE, CSA1, AT3G01400, AT2G31810, AT1G45015, AT1G80720, AT4G19420, AT1G32810, TRM5, SYN2, ROC2, AT3G16670, AT5G19850, AT1G72540,
AT3G46340, AT5G44572, IAA7, AT2G13145, AT1G12390, CSLC12, SRC2, AT5G33300, Sadhu4-2, PUMP1, PAE1, CPK32, AT5G57270, AT3G24180, DMP7, AT2G01540, AT3G30405, SCPL27, IBR3, AT2G20270, GPAT5, AT3G49300, AT2G16490, AT4G33040, AT2G14190,
AT4G12650, AT1G35760, AT2G10040, AT3G24840, AT5G57625, AT4G11810, AT4G08240, AT2G29920, emb1692, GH9B1, AT5G28673, AT3G17030, AT1G20135, AT3G46490, AT5G02021, TUB1, AT2G13705, IAA18, AT5G13830, SERK5, AT3G11150, GolS1, MIR399a, AT3G57890, PTAC12,
DIS1, AT4G29035, AT1G52490, AT1G61090, AT2G26940, AT5G54820, iqd15, AT4G01000, AT5G63100, AT5G07430, PAB1, AT5G17590, AT1G79990, AT4G31210, NARA5, AT4G14160, AT4G09340, AT5G15200, ATSDI1, AT4G34310, RGF7, AT5G49750, CRF3, AT4G29970, ELP6,
CYTC6A, AT3G23320, RHA1B, AT1G77200, AT2G13547, AT1G30016, AT3G44740, DCI1, UBP11, SYP124, AT4G18820, PGA4, MYB72, AT2G42300, AT1G09110, AT1G27040, AT5G56900, RTFL2, PDE337, SWEET4, AT1G54310, AT5G02930, CCD8, AT5G19050, AT1G78410,
HSFB4, TET17, MYB107, CHC1, AT2G12646, AT4G32375, AT5G33436, AT3G61111, NIP4;1, QRT1, AT2G28060, MIR169i, AT2G17920, AT4G03923, NIP2, NLM1, AT2G23060, AT5G08660, LEC1, ATRER1A, UCC3, CYP96A15, AT1G47300, NRAMP3, GATA14,
MYB4, AT1G01250, AT1G49952, UGT85A3, AT3G29805, AT5G18245, MMT, MIR156c, AT1G60360, AT1G71840, AT5G25490, AT5G47980, ATK2, ADPG1, AT5G49280, MAM1, AT5G26300, MYB0, CSLG1, AT5G47620, AT3G48400, AT3G44800, AT1G35333, AT3G12450, CHR40,
CuAO1, 4CL5, CRF10, CYP76C7, AT4G08450, AT3G06778, AT1G64330, MYB61, EXPA24, AT2G04280, AT1G43005, AT4G30060, AT1G51730, LAC10, AT1G50070, AT3G49930, AT1G63490, AT1G46984, AT1G51645, AT1G68040, AT3G28700, AT5G25580, GT18, AT3G50040, PAP25,
AT1G01920, AT5G31122, AT1G55260, AT5G20450, AT3G15450, DEL3, AT2G15580, AT3G51360, At17.1, FTSZ2-1, MP, AT1G32820, LCR50, AT3G01300, NTM1, YSL6, AT1G30710, LSH1, AT5G42591, BGAL8, HAF2, AT3G58193, AT4G32060, ARR7, AT5G41890,
MSRB5, AT2G16110, AT1G26240, AUX1, AT4G10955, AT4G16560, AT5G07650, AT1G66450, AT2G06400, AT3G18260, AT4G18570, AT1G65342, AT3G29037, AT1G68670, AT2G05510, CSLA07, AT2G24761, AT2G26100, AT4G08530, AT5G28495, AT2G37200, AT1G55450, PCB2, AT2G13363, HB-12,
FBS3, AT2G13469, AT2G36580, CYP86A2, AT4G16140, AT4G12450, CDF2, AT4G03740, XIG, AT5G18350, AT4G11950, MAPKKK14, ATARD2, ERD6, AT1G06148, COL9, AT1G43000, CPK13, AT3G07120, ASG5, MYB47, AT4G16150, AT2G44798, AT3G28780, AT4G14050,
AT5G26717, PDIL1-2, SLP3, SEH, SAR1, AT1G69828, GH9B17, AT4G36170, AT4G00755, AT1G02870, AT4G19450, BGLU25, AT2G13180, AT2G19940, PFA-DSP1, AT5G10160, AT1G36680, HPT1, BT2, ABCG25, AT1G02270, IDD2, AT2G03500, LCR36, DDB1A,
ARGAH2, AGL83, AT4G08520, AT5G27895, AGP30, AT3G44160, ATM, AT5G19700, AT4G04545, AT5G33240, AT5G28880, AT3G47540, AT5G45095, MYB30, WRKY21, ABA1, AT3G59680, AT5G57345, AT4G07790, AT3G02880, AT5G35420, AT4G05430, AT3G28440, AT3G21330, AT2G12450,
AT1G48550, AT1G68600, PSK3, AT1G20910, TBL10, LCR20, AT3G42353, AT4G36600, SUVH9, AT5G28465, AT4G04750, AT5G38760, AT5G46010, AT59, CBL5, LTPG2, AT5G44875, AT4G05582, AT1G65940, BZO2H3, AT1G16840, BGAL5, UPL7, MYB70, AT1G72010,
AT2G10530, PIP3, cPT9, OPS, KAN2, AT3G42810, CYP705A5, MIR166f, AZG2, TBL31, TOM40, SQP2, AT4G26280, AT2G15025, DPB, SADHU9-1, AT5G52901, CIPK3, AT3G30310, SIM, BBX27, AT1G62870, WRKY20, AT2G19360, AT1G15790,
AT5G55050, AT3G47250, AT5G53490, AT2G01990, CSLA02, SQE2, AT3G29595, AT5G44050, LOG1, AT4G19410, CP1, AT5G20770, AT5G55893, NIP5;1, MIR2111a, AT5G27530, UBQ14, AT4G07495, PYE, AT5G44630, GOS12, AT5G40316, AT5G45200, VIP5, IP5PI,
AT4G12135, AT5G43822, AT5G46040, AT3G47830, AT1G46192, AT5G17073, ATA27, AT2G41640, CW7, AT5G18980, AT3G11590, PRMT4A, AT1G03620, RPL9, AT2G33855, AT2G15150, AT4G11930, AT5G52650, AT5G43800, AT2G33845, AT1G52470, AT3G27230, IGMT3, PSI-P, AT3G27328,
AT3G59590, AT4G36925, SYP72, AT1G11240, AT4G13455, AT1G45010, AT2G16340, AT3G55710, AT4G25890, ZML1, AT2G21020, AT5G19095, AT3G42433, AT4G16765, AT3G28670, AT5G41320, AT3G07950, NRT2.3, EXL7, PYL13, AT3G50695, CAM1, IDH1, AT2G25697, AT3G57820,
AT1G17930, AT2G06645, AT3G19230, AT1G26730, AT5G33806, MYB109, AT5G50450, AT2G27080, AT3G20690, SOG1, AT1G42310, PUB26, GSL09, AT1G53610, AT5G38540, AT1G03270, AT5G58530, BETA-VPE, SAM-2, AT3G44220, AT2G02060, AT2G22821, AT5G49900, AT3G45275, ERD5,
AT1G67870, AT5G53590, AT4G00124, AT4G13200, WUS, ATO, RAB8C, VGD1, RAD5, AT5G14700, BEE1, AT2G20618, AT1G42460, CRF4, AT3G17740, DOG1, AT3G17550, AT1G10090, SPS3F, AT3G46960, PMI1, AT1G36010, HERK2, NRT1.1, AT5G26110,
AT3G43020, AT5G53020, MIR162b, AT5G53410, AT2G22900, AT3G58700, EHD1, AP4.3A, AT5G34728, GYRB3, AT2G05810, XT2, IBM1, AT1G44875, WRKY57, AT3G45755, LBD8, AT1G49475, AT5G57060, UMAMIT17, AT4G17590, AT1G78400, ATML1, AT3G02650, AT4G04316,
IIL1, BKI1, DET3, AT3G44274, IRX14, AT4G08360, AT5G50361, AT2G34140, CYP79C2, AT1G28007, BGL2, PRR1, AT5G47000, AT5G42320, AT4G20810, AT4G39190, AT1G69150, AT1G22720, AT1G23990, HVA22G, BOR1, AT1G68570, FLP1, AT4G17800, SEU,
AT2G32415, AT3G18670, CYCA3;3, GPS1, AT1G13605, UGE3, NP1, AT5G47950, AT3G44470, GRF11, RKF1, AT2G21220, bZIP23, PDIL2-3, AT1G66430, VND7, SAE2, OCT1, AT1G76220, AT1G71900, AT1G69080, BR6OX1, PECT1, SDG37, UMAMIT29,
AT4G33380, AT5G28776, AT2G38255, WSIP2, GASA3, AT5G26582, AT1G74640, AT3G03880, AT5G64090, SOS3, AT1G21920, AT2G03550, NFU2, AT5G22580, CEL5, AO, AT3G44245, AT3G55940, RRTF1, UPS5, EML3, AT1G47540, AT3G29634, RBOH F, MYB81,
NdhN, DWF4, AT5G15660, MIOX2, ABCC11, AT3G22530, AT2G23960, AT1G77145, AT4G23110, EFR, APS2, AT4G06568, AT4G14743, DCL4, AT3G13672, AT3G23060, AT1G65352, AT3G45180, LECRKA4.1, AT4G00356, NAC057, RABA1f, CAD3, AGL93, AT3G26134,
AT5G45850, AT2G27850, AT2G07230, AT2G35730, AT5G11980, AT1G07700, AT1G68350, AT1G35663, AT3G24640, AT3G43688, AT4G06494, EDS5, AT3G27180, AT2G30670, AT3G45210, IDN2, DMS11, IMB1, AT3G26950, AT1G26797, PSBW, AT1G47910, CAM4, AT5G35560, AT3G43095,
AT1G53625, NFD6, SRF7, AT1G17277, AT4G20730, AT2G46250, RFO1, OLEO4, AT3G01690, AT1G64680, AT1G66190, TPS03, AT4G36550, AFH1, ABCB12, AT1G49230, BCAT7, AT1G59833, SWEET17, AT4G06744, AT3G47280, CRF6, LBD37, PUM5, AT5G28200,
AT3G08762, HMA4, AT1G15757, ABCI9, AT4G10580, KDTA, AT5G47510, ATL3, AT4G13590, AT1G05780, AT5G46200, AT2G21640, MIR394a, AtS40-3, AT2G16592, AT3G18410, scpl20, AT1G14270, AT3G42740, AT1G48100, STP12, AT5G65170, GLR2.3, FTSH1, TCX2,
AT2G06550, TLP10, AT3G54366, AT4G18180, FBH1, AT1G71980, AT3G30170, AT5G64640, AT3G58570, AT5G39960, AT1G53070, PEN3, AT3G57470, HL, PR-1-LIKE, AT4G04255, CSR1, RKL1, AT3G43570, AT1G64180, AT5G09340, AT1G55070, AT5G42190, AT4G08580, AT1G15860,
CCB3, AT1G59660, FAR4, AT1G62240, AT1G05540, AT2G40995, AT5G50345, AT4G35295, PUT4, AT3G62499, RTFL12, AT1G52350, AT4G14460, ATS1, CRY1, SUN1, AT3G45530, RBL12, AT5G28190, ATBCAT-5, AT4G16850, AGL102, AT2G41475, AT1G71000, AT2G14710,
LCR34, AT2G18560, SCRL16, AT5G37790, AT5G35735, ALAAT2, AT3G19920, AT2G41360, AT1G63810, BGLU44, AT4G24840, AT5G39380, AT4G28420, AT5G35810, AT3G18840, AT3G08670, AT5G46500, AT4G02733, AT4G28930, PIE1, UMAMIT26, DABB1, AT2G02490, AT1G77150, AT3G01260,
CCL, AT4G15960, AGL79, AT2G46900, AT2G13190, AT1G12180, AT4G04390, AT5G40300, RRP41L, AT5G28535, YY1, AT5G43550, ICE1, KAPP, AT3G63210, GSTF8, ZF14, AT1G36710, AT1G25320, ACA1, JAZ3, AT3G25719, AT4G08400, WSD1, AT2G11190,
AT5G32540, ALG10, LBD18, AT4G10080, AT3G30540, AT1G27750, AT5G37072, AT1G68260, ALC, CRF11, CRS1, AT3G13898, AT1G68140, SRP3, APRL7, MIR405a, ARF6, BZIP27, AT4G00130, AT4G09190, AT4G05260, PK1B, XPL1, AT1G30920, PDS3,
AT5G28765, ORP3C, AT4G08430, GSTU12, ERF73, AT1G02305, AT4G22560, AT2G46300, FOLB2, AT1G11362, CYCB2;3, EMB1691, AT2G03505, HAC5, AT3G61020, AT1G56470, LGT8, MIR167c, NAC049, AT3G30570, AT5G49120, AAP7, AT4G10650, AT2G22520, AT5G04420,
AT1G57775, RPA2, AT3G03670, AT2G36170, AFB3, AT1G49420, AT3G50250, AT2G11170, AT5G19720, AT4G08039, QS, AT5G66720, GSTU23, NUDX25, UGT72E2, AT5G34945, HMT3, AT5G30060, NAC067, AT5G17700, AT5G45960, AT4G19800, AT5G51910, AT1G31730, AT5G14330,
AT1G65180, PHO1;H1, AT5G43000, AT2G26690, AT5G35970, AT2G28310, AT1G34320, ABC4, RGL2, AT3G43670, AT1G22230, AT2G37830, AT3G47580, AT1G71430, APG7, AT5G57070, AT5G52140, HSL2, AT1G14940, ESP3, LCR1, AT5G52680, AL6, PSEUDOSRKA, AT1G73450,
GAD2, AT4G27280, NRPA2, AT2G35208, AT4G08910, IQD13, AT5G40000, AOP3, AT1G49840, GLR3.4, AT2G13860, CUL2, AT2G34370, PBS1, MYB2, AT2G01023, TET13, AT3G29570, AT2G04220, AT1G63480, AT2G46535, AT2G16980, LCR67, AT3G05570, NADK2,
AT4G22870, AT2G25920, AT2G37120, AT1G63295, AT5G44705, BRH1, AT5G17570, AT3G42660, AT5G42895, AT4G38930, AT4G10860, AT3G59650, AT1G55760, AT5G60170, AT4G26340, AT1G19010, AT5G06490, AT1G49975, AT5G58030, AT4G13330, AT4G37030, CLE16, RGP5, AT5G41310, AIL6,
AT1G28695, AT4G13450, CB5-D, AT1G60380, AT3G51010, P4H2, CPK34, TRE1, CYP78A6, AT1G35790, GH9B13, AT4G10490, SPHK1, DER2.2, AT5G66820, AT5G36960, UBQ12, CYP735A2, AT5G44400, AT5G41380, AT2G05740, ZIP7, AT1G53380, AT5G37360, MAKR2,
PYL6, ACS10, AT5G39995, AT3G47490, AT2G42140, AT5G19025, AT1G53430, AT2G07750, AT3G28200, AIL7, OZF2, SYN4, AT5G53700, AT5G25300, AT3G04840, AT2G11010, AT4G19740, SVB, AT2G26970, RALFL5, AT5G35170, TH9, ACO3, AT2G02795, AT1G35370,
AT4G25330, LEJ2, AT2G14285, ABCG24, AT2G25730, TBL23, AT4G02540, AT4G31150, AT3G23880, MNP, AT5G07800, ABCB2, EDM2, LBD25, AT3G61660, RUG3, AT5G42620, AT5G28820, AT1G63300, FMO GS-OX3, AT2G15750, AT3G59640, NF-YB7, AT1G17620, NRT1.8,
ARAC9, OFP13, AT1G80120, LOJ, AT4G08690, AT2G13116, AT4G13505, AT1G65560, AT3G02740, AT2G04130, AT2G13830, PTAC4, AT1G14630, AT5G52760, AT3G44212, AT1G35170, VPS34, AT4G02000, AT3G49520, ATMS1, AT1G77890, EME1B, ICK5, AT1G70010, AT4G12410,
ARI4, GC4, CNX1, AT2G39420, BPC1, AT5G14370, AT1G33190, AT5G46900, KIPK, OEP37, AT1G23130, AT2G10940, AT1G30660, AT5G22520, AT4G23930, AT5G63060, AT4G11990, AT3G17080, AT2G15555, AT1G47520, CLE4, AT1G68780, AT3G42910, DER2.1, DL1D,
AT5G18065, CAD1, AT1G11220, PSBY, AT2G31018, LON2, BAM5, MIR171c, AT2G01840, PDF1.2b, SPI, AT5G09711, CYP89A6, AT3G25880, AT3G56760, AT3G27700, AT1G20640, MVD1, AT4G39860, AT3G19330, GGH3, MYB67, FAC1, AT1G17360, AT5G44080,
AT1G47655, AT2G15330, AT1G32049, CYP71A15, AT1G49960, AT1G36070, AT4G10280, AT1G72460, TADA, GAE5, MIR866, AT1G72210, AT4G17580, MAN2, AT3G14890, AT5G38310, GLR2.1, AT4G20840, CYL1, AT4G14305, MIR166a, AT4G09880, AT2G03360, WOX4, AT1G62020,
AT5G53230, AT3G18360, AT5G42645, AT5G08270, AT2G36440, AT1G52100, AT1G43150, AT2G44304, CAX9, SAG13, AT1G56130, AT4G34760, AT3G52610, AT4G13572, AT2G25270, AT1G62320, EMB1030, SCD1, AT1G67310, AT5G20810, ST2A, AT1G11110, AT2G16586, SHT, AT5G54855,
AT1G63070, AT1G11740, AT1G23510, AT2G36355, AT1G61920, AT5G04600, AT5G34870, AT2G15540, AT1G19394, AT3G46220, AT4G01930, GASA2, AT3G32930, AT1G35890, AT1G76965, AT4G17920, AT3G26140, ESE3, AT5G28926, MAKR3, JAZ5, AT4G09860, AT2G06912, AT4G17440, AT2G21440,
RGA1, RAP74, AT4G10470, GRP9, PLP6, TTL2, AT5G60615, WPP2, AT1G05960, 5PTase12, TINY2, AT5G19810, CYP82G1, LOG4, AT2G40630, BRU6, AT2G20723, UBC26, AT3G29033, ABCC2, HDG4, AT3G43730, AT5G06020, AT5G24318, AT4G22980,
PFK2, GolS5, AT4G12510, PIP5K2, PSRP6, EMB2656, AT4G22810, AT3G45920, HDG11, AT1G66250, AT2G13760, MUR4, RIP2, AT1G72140, AT2G23067, AT4G31330, AT3G33058, AT4G09012, AT1G24300, AT1G75800, AT3G33172, TTG2, MIR403, GRF8, CKX5,
AILP1, SUVR5, AT5G22090, UBC9, AT5G28620, AT1G32760, AT3G03580, PHO1, SCL30, AT5G06730, PHO2, AT5G28930, AT3G30214, AT4G05497, emb2734, APT4, AT1G55430, AT4G04010, RPB5D, AT5G56400, SAUR21, AT1G21940, AT4G10895, GA2OX8, RDUF1,
AT2G43310, AT3G44716, LTP, AT1G78810, AT2G39500, AT1G52618, AT5G01732, LSH5, KIN10, SHR, CYP702A3, HB16, NAC094, AT5G49860, AT2G16000, PGRL1B, AT5G09850, HR2, AT4G12731, AT2G12160, AT1G47783, AT5G24210, AT4G01980, EXL3, AT1G37120,
LOG3, AT4G03565, AT1G67590, CRK42, AT1G55045, AT4G12915, PRR5, RBP31, CRF9, AT1G27921, AT1G50060, AT1G51870, HAT22, RAD9, NUDT20, CPD, ABCI20, AT5G56960, AT2G34800, AT1G24485, AT2G11405, AT3G29797, AT2G14030, MIR161, AT3G11405,
AT2G10020, TMKL1, AT5G57391, AT4G34770, AT5G22100, AT3G12470, AT3G07500, AT1G34042, AT4G10150, AT2G28710, AT5G55780, AT3G05675, AT5G27035, AT4G12617, RBL14, AT1G28323, AT2G12557, AT4G31530, GRV2, AT3G62650, GBF4, AT3G43490, AT2G20465, AT4G29103, AT1G34300,
AT3G59290, FCA, AT1G47530, CAK4, AT4G04313, MIR173, AT2G37160, AT1G78170, POK1, TCP5, AT1G75590, AT1G33500, ATCTH, AT4G05250, AT2G39560, AT5G37620, AT1G51770, LEJ1, AT3G14970, SFP2, AT2G45685, AT5G54050, ENT7, PAG1, AT3G22870,
AT1G56385, MYB42, AT1G05562, HDG8, AT4G08455, SCRL10, CHX24, AGP14, GLIP3, AT1G52600, AT5G63135, ABCI16, AT1G33170, AUG7, AT5G27930, AT2G26692, AT1G67760, AT1G80831, NRPB6B, WRKY3, TAA1, YAB2, RCI3, AT5G62610, TBL9,
AT5G35540, MS3, ATATH8, AT1G32700, AT5G52415, PAL1, WRKY42, J20, AT1G10100, AT3G28880, AUR3, AT5G24460, AT3G04350, AT5G62710, AT3G54550, AT2G05530, AT1G50130, AT1G11330, AT3G03420, AT5G45280, AT1G73470, PMT5, AT1G31983, AT5G57785, GIS,
NAC2, AT1G07190, AT1G47770, GATA13, AT2G36402, ACX6, EXPA19, AT1G19485, AT1G76270, ROXY2, AT2G25450, AT3G42390, WRKY65, AT5G36260, AGT3, COV1, AT5G26692, LCR5, AT5G33175, LSH3, AT3G30703, AT1G33785, ESE2, ERF12, AT1G33770,
AT1G65490, GDU3, AT4G01350, AT1G43766, AT2G02620, AT5G61660, ZPR4, AT2G27420, MIR166d, AT5G62550, MIR157d, RAC6, HEC2, RAP2.4, AT3G46260, AT4G08115, BGLU31, AT4G14358, AT4G29100, AT5G64110, NHX1, AT2G05590, TCP3, SMAP1, AT2G15560,
AT3G46585, B ALPHA, AT2G26695, AT3G50290, AT4G21705, AT2G01700, AT5G25420, AT3G49060, RALFL33, AT1G76630, AT4G36510, AT4G08210, AT5G40450, PSD3, AT2G07580, AT1G63820, AT3G28640, AT1G29160, AT2G04250, AT3G42717, AT3G33169, AT1G23910, AT1G31072, AT3G24690, WAT1,
AT2G16385, MIR823, BZIP61, AT1G24000, AT5G25820, AT2G05770, AT4G06639, AT4G13190, AT2G11005, PSB28, AT3G52480, AT3G51950, AT4G09450, HDG1, AT4G34420, AT5G06890, XLG1, HOL1, AT2G05690, LYK4, AT1G24792, BAM4, AT4G32272, AT1G36560, LOB,
GalAK, FDH, ARFB1A, AT1G75580, TAP38, BGLU41, TAF6B, AT1G08670, AT4G26920, BGLU21, AT3G23020, AT2G30300, TGA9, AT2G17500, HB-7, AT1G74410, AT4G08680, AT1G43665, SBT5.4, AT4G27740, AT1G73950, AT1G44125, AT5G35800, AT4G09850, AT5G55560,
PAP14, AT2G30620, AT4G13790, ORC2, NPGR1, PERK4, AT5G35555, AT3G48205, AT3G50720, CRK28, HB23, AT1G12630, AT3G23930, AT1G36530, LOV1, CHR4, DMP1, AT1G63660, AT2G16220, AT2G32430, AT1G64355, PFD6, AT1G60420, CYP715A1, AT2G38510,
AT4G24050, AT1G63850, AT3G46890, AT4G29281, AT3G31422, NUC-L2, AT3G25810, MLO6, AT2G10710, AT5G33285, ORG4, AT1G42490, AT4G23740, AT5G45276, AT5G65305, AT5G63630, GAE6, AT3G49810, AT2G19160, AT5G23160, HAT3, AT1G52190, LCR59, AT1G44510, AT1G56400,
COL3, AGL72, AT3G43546, AT5G24740, AT2G24620, AT3G44950, AT1G04830, AT2G17115, FED A, AT1G75370, AT3G07700, REV, MYB16, AT1G72410, CRK8, DCL1, AT1G10385, AT5G33330, AT4G17280, TYRDC, AT4G00872, AT4G34090, PP2-A7, AT5G40945, PGAZAT,
AT3G54060, AT1G67025, AT4G04296, AT1G13640, CK1, AT1G72200, AT4G24140, AT1G76870, AT2G46540, AT5G25430, CYP51G2, AGP4, CALS1, AT1G43060, AT2G04090, SHB1, AT1G75980, ARI9, HMGB6, TUA3, AT3G51870, RKD1, AT4G13040, URO, AT1G69800,
NAC073, AT1G63110, TPS8, AT1G64470, AT4G06491, ICR1, SVL5, AT5G33310, PAN, GME, CBR, AT5G47590, AT5G09890, CYP705A12, AMR1, AT4G04692, AT3G45680, MAPKKK19, AT2G01818, AT3G46320, NF-YA6, AT1G65830, AT3G46350, TMK1, AT2G13422,
AT5G38820, AT5G62110, PAP11, AT5G28710, MUR3, GR-RBP5, AT5G61590, AT5G15790, AT1G63410, AT5G17600, AT2G21780, AT3G50210, AT1G06840, AT5G24320, AT3G13950, LEA7, AT5G36226, RPP13, MYB3, AT4G23120, AT3G11600, COR15A, AT2G22530, MYB56, RSW10,
AT1G33780, TRX1, ARF21, TIP1, XPO1A, TOP1ALPHA, AT1G10417, ST4B, UGE5, AT3G42316, AT3G50350, AT1G68960, AT5G19165, AT5G19590, AT5G11000, ACI1, AT5G16110, AT3G62900, AT1G24388, LBD5, AT2G21560, WAK1, AT3G11120, AT4G01455, ABCG8,
ERS1, AT1G47389, AT2G30940, AT2G41480, AT5G18490, AT3G01410, AT1G36690, AT2G24350, SKS6, AT5G05240, AT3G28005, AT1G12080, FBW2, BOP2, NAC105, FAH1, AT1G12130, AT2G12650, AT5G42830, HSL1, LARP6c, APC1, AT5G32628, AT4G31880, FAB1B,
AT4G21630, AT1G35830, AT2G16540, AT3G49510, AT5G09390, AT2G47540, AT4G34220, RABE1e, DMR6, AT4G13600, AT1G28190, AT4G29905, RIC7, AT3G32980, AT5G18710, AT3G60690, AT2G03570, AT5G62900, AT1G61610, AT4G08876, AT1G34400, PUCHI, AT5G35698, AT3G22910, AFB5,
AT3G55550, AT3G09960, AT2G13542, AT2G10611, AT1G59740, AT1G53640, AT2G10500, RPL, AT2G23230, AT4G33620, KUP6, WAG1, NAC019, AT1G30780, AT5G51000, AT1G22470, AT5G33410, AT5G04760, AT4G11945, PPD1, EBS, AT3G04780, SMC6A, AT2G03700, AT1G29640,
AT5G05890, AT2G27180, AT1G24480, AT2G21500, PBB1, AT3G42922, AT4G08953, CID3, SMG7, LSH6, OBP3, AT4G32860, AT3G50610, GT2, AT1G73380, MIR156a, PGP10, DiT2.2, AT4G16770, AT1G24010, SAP18, AT1G22767, AT4G03873, AT5G15620, AT5G24480,
AT5G24940, AT1G62350, AT1G80750, AT1G78895, BPC5, AT2G46690, ASHH3, NRPB3, PES2, AT3G43623, AT1G75060, AT3G11160, AT3G60450, AT2G15630, AT3G30805, TAF15, AT3G13610, AT2G24645, AT5G39473, PAP20, AT2G02900, MSL5, AT4G16146, AT2G26730, MCM9,
ATS3, AT2G05914, AT3G19680, PGI1, KCS2, CYTC-2, ACA2, AAE3, AT5G22270, AT1G69250, AT1G09250, AT5G35339, AT5G24450, AT5G48500, AT3G44935, AT5G66670, AT5G48175, ADC2, AT3G50880, MYB84, AT4G15975, AT3G42050, AT4G09625, AT4G09875, SPL12,
AT2G34480, SK 11, NERD, SUVH2, AT1G30080, AT5G44418, OSB3, MEE11, AT4G21500, AT3G13800, AT2G30780, TRM24, AT1G42350, AT5G17725, RALFL24, MYB86, AT1G29120, EXPA10, WRKY36, EARLI1, SVP, AT5G39220, AT5G12400, CRCK3, AT5G35932,
AT5G27970, SOL1, VSR1, AT3G04470, BNQ2, FH3, AT3G31367, AT2G47610, AT3G44805, MEE62, GSTU10, AT5G51780, AT5G33432, AT2G47530, AT3G11880, AT1G25530, ddf2, AT2G01480, PMAT2, AT5G25360, AT1G43570, PH1, PGL1, AT5G02420, MDAR4,
AT4G39830, AT5G29015, AT5G03377, YSL2, AT3G61920, AT2G47340, AT3G30843, URH1, AT1G62333, AT2G27430, AT3G19274, AT5G67200, STY2, AT4G04120, JMT, FAR7, MCM5, ADT4, AT2G36410, BME3, AT3G42350, CNGC3, AT1G23200, AT3G53402, DWF1,
POR C, AT3G44718, AT3G61560, AT2G41450, AT2G22930, AT1G59850, AT5G39205, AT5G28056, AT4G13530, XIH, GulLO7, MC3, RSH2, AT4G02830, AT5G51590, AT5G18550, AT2G33160, AT3G25190, AT4G11170, AT1G76728, AT4G19430, AT1G65110, MYB20, COL4, SESA2,
AT1G35450, ALA3, AT2G16290, AT5G56880, AT2G05220, AT1G49870, AT2G44250, GDU1, RABA1b, AT1G36078, AT3G50130, AT5G36297, AT5G25415, MEE22, AT4G18815, AT3G56890, AT3G14280, CDC20.1, MIR842, AT5G24070, AT2G43860, GDU5, RAD4, LAX1, AT1G08750,
AT1G67780, AT2G10030, AT5G42640, SOM, AT2G01210, AT2G38950, pde194, AT1G34490, AT5G36125, AT1G32580, AT3G39935, AT4G20310, CYCD3;2, AT2G19150, AT3G21100, ATI1, AT1G50620, GRP-3, AT1G45160, AT4G19750, AVA-P4, CYP86C2, AT3G45243, AT5G11930, ATSAC1,
AT5G60945, AT3G29788, AT3G31920, AT5G28287, YUC3, GSL10, CBSX6, NRPC2, CLE26, AT1G36580, PIN3, RTNLB13, AT1G32337, AT5G51190, AT1G48598, SMZ, AT5G06800, AT3G27270, AT1G76994, AT5G55290, CYCD7;1, CRK40, CMT3, AT1G56700, PLT2,
AT2G01410, AT1G75717, PYD4, AT3G27800, AT5G25000, AT2G34510, eIF6B, AT5G32975, ARR9, AT1G45120, AT5G34849, WOX14, AT1G04425, AT5G27885, AT1G66110, BZIP25, AT1G67130, SON1, UFO, SUVH7, AT1G48870, CYP706A4, AT4G02610, PDK, DEG1,
AT3G32917, AT3G02390, AT5G47306, AT2G19080, HIR1, AT3G57110, AT1G14240, MYB85, AT1G09050, AT1G76800, AT5G01075, AT3G20460, AT3G03620, AT1G76660, CYCD3;3, AT3G28610, AT3G20930, ACT3, AT5G40400, AT2G23300, AT4G19760, AT5G02950, AT5G57610, MIF1, AT1G69860,
AT5G22930, CYP94D1, HIS1-3, AT2G03490, AT1G69470, AT5G08139, SULTR3;1, AT2G14280, GLX2-1, AT4G27870, XBAT35, AT5G20100, CYCT1;3, bZIP75, APT3, CSLD2, AT5G60820, MAPKKK18, AT1G21738, AT2G40130, AT5G28250, AT3G54270, AT2G18590, AT5G50050, AT5G62623,
AT3G43540, EMB2247, AT4G18380, AT2G24890, AT5G37040, NDB1, AT4G04340, BOP1, AT5G43480, AT5G38990, AT1G23170, AT2G17850, AT3G59470, BT5, iqd21, AT3G25660, AT1G09660, MYB7, AT5G54200, AT3G43870, AT1G63920, AT3G46540, SERK2, AT5G10370, AT2G16005,
PUB23, AT1G08270, AT5G46950, AT5G53750, AT4G03876, AT1G50380, NDL2, AT2G11983, AT5G49100, AT2G40745, LSU4, AT1G33817, PEN2, AT5G38490, AT4G35160, AT2G34700, AT5G26731, PLA-I{beta]2, NAC058, AT3G42206, AT5G55100, AIR9, GATA29, AT1G28350, AT5G04380,
AT5G55180, AT1G34904, AT5G45720, PUM16, AT2G04540, LSM1A, AT1G55270, AT5G53220, CZF1, ATL43, AT2G14793, AT1G13390, AT3G60961, GDU6, AT2G33090, RD21B, AT1G05615, RR20, AT1G71865, AT3G49050, AT1G30972, AT4G08874, AT2G05160, TCP16, AT2G22426
